# hsp90b1

Organism: Homo sapiens
Source: Harmonizome dataset GeneRIF Biological Term Annotations
Set type: biological term
Association: gene-biological term associations from literature-supported statements describing functions of genes
Measurement: association by literature curation

heat shock protein 90kDa beta (Grp94), member 1. This gene encodes a member of a family of adenosine triphosphate(ATP)-metabolizing molecular chaperones with roles in stabilizing and folding other proteins. The encoded protein is localized to melanosomes and the endoplasmic reticulum. Expression of this protein is associated with a variety of pathogenic states, including tumor formation. There is a microRNA gene located within the 5' exon of this gene. There are pseudogenes for this gene on chromosomes 1 and 15. [provided by RefSeq, Aug 2012] (NCBI Entrez Gene Database, 7184)

Genes (5):
- DCN (decorin)
- HSP90AA1 (heat shock protein 90 alpha family class A member 1)
- HSP90AB1 (heat shock protein 90 alpha family class B member 1)
- HSP90B1 (heat shock protein 90 beta family member 1)
- MIR223 (microRNA 223)
